Gene set: megakaryocyte differentiation
Species: Homo sapiens
Database: Harmonizome dataset GO Biological Process Annotations 2025
Description: The process in which a myeloid precursor cell acquires specializes features of a megakaryocyte. (Gene Ontology, GO_0030219)
Link: http://amigo.geneontology.org/amigo/term/GO:0030219
Set type: biological process
Association: gene-biological process associations from curated gene annotations
Measurement: association by literature curation

Genes (19):
- IL11 (interleukin 11)
- ZNF385A (zinc finger protein 385A)
- GP1BB (glycoprotein Ib platelet subunit beta)
- GP5 (glycoprotein V platelet)
- MAF (MAF bZIP transcription factor)
- ZFPM1 (zinc finger protein, FOG family member 1)
- TAL1 (TAL bHLH transcription factor 1, erythroid differentiation factor)
- UBA5 (ubiquitin like modifier activating enzyme 5)
- GP1BA (glycoprotein Ib platelet subunit alpha)
- GATA1 (GATA binding protein 1)
- SH2B3 (SH2B adaptor protein 3)
- KIT (KIT proto-oncogene, receptor tyrosine kinase)
- MPIG6B (megakaryocyte and platelet inhibitory receptor G6b)
- FLNA (filamin A)
- MBD4 (methyl-CpG binding domain 4, DNA glycosylase)
- BLVRB (biliverdin reductase B)
- CDKN2B (cyclin dependent kinase inhibitor 2B)
- GP9 (glycoprotein IX platelet)
- THPO (thrombopoietin)
